# MMV666105

Organism: Homo sapiens
Source: Probes & Drugs

Targets (5):
- ALDH1A1 (aldehyde dehydrogenase 1 family member A1): biochemical pActivity 6.55
- MAPT (microtubule associated protein tau): biochemical pActivity 4.45
- NPSR1 (neuropeptide S receptor 1): biochemical pActivity 4.6
- POLB (DNA polymerase beta): biochemical pActivity 4.2
- RORC (RAR related orphan receptor C): biochemical pActivity 4.45
